# Dsl1/NZR complex

Organism: Macaca mulatta
Source: Gene Ontology annotations
Aspect: cellular component
Evidence codes: IBA biological aspect of ancestor; IEA electronic annotation

A multisubunit tethering complex, i.e. a protein complex involved in mediating the initial interaction between vesicles and the membranes with which they fuse, that is involved in trafficking from the Golgi apparatus to the ER. In Saccharomyces cerevisiae the Dsl1p complex contains Dsl1p, Tip20p, and Sec39p.

Genes annotated directly (3):
- NBAS (NBAS subunit of NRZ tethering complex): part of, IBA; IEA
- RINT1 (RAD50 interactor 1): part of, IEA; IBA
- ZW10 (zw10 kinetochore protein): part of, IBA; IEA

Identifier: GO:0070939
Synonyms: Dsl1p complex; NZR complex
Parent terms: is a vesicle tethering complex; is a endoplasmic reticulum protein-containing complex
